microRNA set: KLHL35
Species: Homo sapiens
Database: miEAA, miRTarBase mature

microRNAs (1):
hsa-miR-335-5p
